# endothelial tube formation

Organism: Homo sapiens
Source: Gene Ontology annotations
Aspect: biological process
Evidence codes: IEA electronic annotation

The developmental process pertaining to the initial formation of an endothelial tube.

Genes annotated directly (2):
- EHF (ETS homologous factor): involved in, IEA
- SPRY1 (sprouty RTK signaling antagonist 1): involved in, IEA

Identifier: GO:0120331
Parent terms: is a epithelial tube formation; part of endothelial tube morphogenesis
